GTF2H2 (general transcription factor IIH subunit 2)
Homo sapiens, ChIP-Atlas target genes

Method: ChIP-seq peaks within 1 kb of the transcription start site, averaged over public experiments; at most 1,000 genes are listed

Genes ranked by mean peak score (2):
- MTRNR2L2 (MT-RNR2 like 2 (pseudogene))
- MTRNR2L8 (MT-RNR2 like 8 (pseudogene))
